Organism: Caenorhabditis elegans
Source: WormBase anatomy annotations

Genes expressed here (6):
- ten-1 (EGF-like domain-containing protein;Teneurin-1;Tox-GHH domain-containing protein): WBPaper00025239
- cdc-5L (Cell division cycle 5-like protein): WBPaper00040986
- elt-6 (Transcription factor elt-6): WBPaper00004833
- hcp-3 (Histone H3-like centromeric protein hcp-3): uncertain, WBPaper00005281
- egl-18 (Putative transcription factor egl-18): WBPaper00004833
- R144.3 (C2H2-type domain-containing protein): WBPaper00040986

Genes expressed here: enriched, WBPaper00061340 (300):
F31C3.6, ZK669.2, hch-1, dpy-10, Y41G9A.5, nac-1, nhr-263, Y106G6D.8, T25B9.1, pmp-2, hgo-1, pdi-2, fkb-7, ugt-58, C01H6.8, T24C12.3, H40L08.2, ham-2, gtnt-2, tag-10, Y57G11C.31, C44C1.1, ifa-3, tbx-11, R12C12.5,
C55A6.6, C17C3.1, Y23H5B.8, ctsa-3.2, C09F9.2, elt-3, ptr-25, ptr-23, cpn-2, F26E4.3, sma-1, cutl-2, srlf-31, cyp-13B2, nlp-31, noah-1, pgm-2, vab-3, sra-34, npr-42, fbxa-46, nhr-94, lrp-1, hadb-1, let-4,
sru-20, acdh-12, R148.5, C29E4.15, M03A1.8, inx-5, W09D6.5, cht-1, Y110A2AL.4, vab-19, dhs-28, cuti-1, VC5.2, K11H12.7, mlt-8, dpy-14, pah-1, cest-33, dpy-3, ven-1, aco-1, cpg-8, inx-12, Y45F10B.59, C39B10.7,
K10D3.6, B0393.5, B0205.4, daf-22, nhr-152, F46G11.6, ctg-1, maoc-1, T14B4.5, noah-2, hum-4, F32H2.6, fig-1, pcbd-1, ugt-60, lam-3, ech-8, F48F7.3, clec-196, gst-42, dhs-4, F58B6.1, D1005.2, T05E12.8, wrt-10,
acn-1, prx-2, F46H5.7, prx-5, cpt-4, fln-2, cyp-13B1, aldo-2, C47E12.13, rml-4, lips-10, lpr-7, K09G1.1, clec-1, erp-44.2, tep-1, dpy-7, gmap-1, acox-1.2, ctl-2, dct-6, grsp-3, Y41G9A.10, F53B3.5, H41C03.1,
cyp-34A1, lact-5, gly-6, best-8, cal-5, F15B9.8, Y41D4B.6, nhr-34, F40H3.3, ptr-1, acdh-11, E04F6.6, hacl-1, ifb-1, cyp-29A2, mup-4, spin-1, gst-12, acox-1.1, qdpr-1, dpy-11, col-76, txdc-12.1, B0361.9, fkb-3,
prx-3, acsd-1, dsl-6, dao-3, gst-20, asns-2, T09F5.1, gtnt-29, F38B7.2, tag-273, F55C9.3, clec-78, ins-34, nhr-62, C07A4.2, nab-1, rml-5, C26B9.3, zig-3, D1014.2, chw-1, F41C3.2, F46F11.7, sym-1, aagr-4,
F55C9.5, Y38H8A.1, C48E7.1, F17C8.9, ras-2, T19C4.1, C31C9.7, prx-12, idpp-16, bus-6, C05C8.7, ttr-20, mab-21, R05H11.2, cysl-2, nnt-1, cpg-24, pals-1, cpg-20, igdb-3, ugt-25, mfsc-1, dpy-2, dbd-2, nsy-4,
K03B8.8, W04H10.6, F57B9.1, hxk-1, pmpl-1, nhx-3, dhs-27, idh-1, mcu-1, sqt-3, gtnt-51, R05D3.9, Y51H4A.24, pod-2, nhr-221, nhr-145, acbp-3, faxc-1, lact-8, dhs-21, fbn-1, K08H2.7, hsp-25, inx-13, bus-18,
cki-2, T28C6.8, str-31, fasn-1, aass-1, F11E6.9, ZK402.3, F40A3.2, F48D6.4, sdz-8, gpdh-2, let-653, alh-10, mecr-2, Y54E5A.8, pax-3, unc-52, Y55B1BL.1, F58H10.1, K02E10.4, zip-12, ced-1, nhx-1, phlp-2, ceeh-1,
Y58A7A.2, cyn-6, col-121, T20B3.1, B0365.9, K07B1.4, ret-1, Y73C8B.3, dhhc-4, tdo-2, F37C4.4, kynu-1, vgln-1, lfe-2, acs-5, nhr-163, gpdh-1, best-14, drd-1, txdc-12.2, F44E2.4, Y45F10A.7, ins-33, him-8, Y102A11A.5,
pmt-2, prx-14, let-805, mca-2, prx-6, dpy-17, C06C3.4, F46E10.2, mlt-11, cyp-13A10, cbl-1, prx-13, rml-3, nhr-97, glam-3, dsl-3, cest-24, F27D9.7, T19B10.5, dnj-20, col-158, T01D1.8, nhr-22, F53F1.2, C26F1.1

Structure: ABprappppa
embryonic cell
Identifier: WBbt:0006226
Parent terms: is a embryonic cell
